Organism: Sus scrofa
Source: Gene Ontology annotations
Aspect: molecular function
Evidence codes: IBA biological aspect of ancestor; IEA electronic annotation

Genes annotated directly (2):
- GRM2: enables, IBA; IEA
- GRM3: enables, IBA; IEA

GO term: group II metabotropic glutamate receptor activity
A G protein-coupled receptor that is activated by trans-1-aminocyclopentane-1,3-dicarboxylic acid (t-ACPD) and inhibits adenylate cyclase activity.
Identifier: GO:0001641
Parent terms: is a adenylate cyclase inhibiting G protein-coupled glutamate receptor activity
